presynaptic active zone assembly
Gallus gallus, Gene Ontology annotations

The aggregation, arrangement and bonding together of a set of components to form a presynaptic active zone. The presynaptic active zone is a specialized region of the plasma membrane and cell cortex of a presynaptic neuron; encompasses a region of the plasma membrane where synaptic vesicles dock and fuse, and a specialized cortical cytoskeletal matrix.

Identifier: GO:1904071
Synonyms: pre-synaptic active zone assembly; pre-synaptic active zone formation; presynaptic active zone formation
Parent terms: is a cellular component assembly; is a presynaptic active zone organization; part of presynapse assembly
Aspect: biological process
Evidence codes: IBA biological aspect of ancestor

Genes annotated directly (3):
- PCLO (piccolo presynaptic cytomatrix protein): involved in, IBA
- PCDH17 (protocadherin 17): involved in, IBA
- BSN (bassoon presynaptic cytomatrix protein): involved in, IBA
